# TG(22:1(13Z)/22:5(7Z,10Z,13Z,16Z,19Z)/20:5(5Z,8Z,11Z,14Z,17Z))

Organism: Homo sapiens
Source: Harmonizome dataset HMDB Metabolites of Enzymes
Set type: metabolite
Association: protein-metabolite associations by manual literature curation
Measurement: association by literature curation

Genes (34):
APOA1 APOA4 APOA5 APOB APOC3 APOE CD36 CEL CES1 CETP CPT1A CPT1B CPT2 DGAT1 DGAT2 LIPA LIPC LIPE LIPF LIPG LPL MGLL MOGAT1 MOGAT2 MOGAT3
MTTP P4HB PLB1 PNLIP PNLIPRP1 PNLIPRP2 PNPLA3 PNPLA4 SLC27A1

Link: http://www.hmdb.ca/metabolites/HMDB51880
